FAD binding (GO:0071949)
Mus musculus, miEAA, GO Annotations indirect mature

microRNAs (75):
mmu-miR-10a-5p mmu-miR-10b-5p mmu-miR-1187 mmu-miR-1198-5p mmu-miR-1199-5p mmu-miR-125a-3p mmu-miR-1264-3p mmu-miR-129-1-3p mmu-miR-129-2-3p mmu-miR-129-5p mmu-miR-146a-5p mmu-miR-146b-5p mmu-miR-17-5p mmu-miR-181a-5p mmu-miR-1892 mmu-miR-1894-5p mmu-miR-1896 mmu-miR-1898 mmu-miR-1903 mmu-miR-1941-5p mmu-miR-2861 mmu-miR-290a-5p mmu-miR-292a-5p mmu-miR-298-5p mmu-miR-3064-5p
mmu-miR-3072-3p mmu-miR-3085-3p mmu-miR-3087-3p mmu-miR-3091-3p mmu-miR-30e-5p mmu-miR-3104-3p mmu-miR-329-3p mmu-miR-335-3p mmu-miR-339-5p mmu-miR-340-5p mmu-miR-342-3p mmu-miR-3470b mmu-miR-3473c mmu-miR-362-3p mmu-miR-363-5p mmu-miR-377-3p mmu-miR-421-3p mmu-miR-431-5p mmu-miR-450b-3p mmu-miR-466a-5p mmu-miR-466d-5p mmu-miR-466e-5p mmu-miR-466f-3p mmu-miR-466i-3p mmu-miR-466i-5p
mmu-miR-466k mmu-miR-466l-5p mmu-miR-466m-3p mmu-miR-466o-3p mmu-miR-466p-5p mmu-miR-466q mmu-miR-471-3p mmu-miR-488-3p mmu-miR-505-3p mmu-miR-511-3p mmu-miR-5135 mmu-miR-541-5p mmu-miR-653-5p mmu-miR-665-3p mmu-miR-669a-3-3p mmu-miR-669a-3p mmu-miR-669e-5p mmu-miR-669o-3p mmu-miR-692 mmu-miR-694 mmu-miR-706 mmu-miR-709 mmu-miR-7a-5p mmu-miR-7b-5p mmu-miR-876-5p
